Gene list: MP:0008135 small Peyer's patches
Species: Mus musculus
Database: Enrichr library MGI Mammalian Phenotype 2017
Set type: genes associated with a phenotype

Genes (26):
- Bcl3 (B cell leukemia/lymphoma 3)
- Cacnb4 (calcium channel, voltage-dependent, beta 4 subunit)
- Ccr7 (C-C motif chemokine receptor 7)
- Ctnnb1 (catenin beta 1)
- Cxcl13 (C-X-C motif chemokine ligand 13)
- Gcsam (germinal center associated, signaling and motility)
- Ighm (immunoglobulin heavy constant mu)
- Itga4 (integrin alpha 4)
- Jak3 (Janus kinase 3)
- Lyn (Lyn proto-oncogene, Src family tyrosine kinase)
- Madcam1 (mucosal vascular addressin cell adhesion molecule 1)
- Nfkb1 (nuclear factor of kappa light polypeptide gene enhancer in B cells 1, p105)
- Nfkb2 (nuclear factor of kappa light polypeptide gene enhancer in B cells 2, p49/p100)
- Nfkbia (nuclear factor of kappa light polypeptide gene enhancer in B cells inhibitor, alpha)
- Nkx2-3 (NK2 homeobox 3)
- Prkcz (protein kinase C, zeta)
- Prkdc (protein kinase, DNA activated, catalytic polypeptide)
- Relb (Relb proto-oncogene, NFKB subunit)
- Rigi (RNA sensor RIG-I)
- Runx1 (runt related transcription factor 1)
- Sppl2a (signal peptide peptidase like 2A)
- Tcra (T cell receptor alpha chain)
- Tnf (tumor necrosis factor)
- Tnfrsf11a (tumor necrosis factor receptor superfamily, member 11a, NFKB activator)
- Tnfsf11 (tumor necrosis factor (ligand) superfamily, member 11)
- Tox (thymocyte selection-associated high mobility group box)
